Organism: Xenopus tropicalis
Source: Alliance of Genome Resources disease annotations
Evidence codes: IEA electronic annotation

Associated genes (6):
- abcb7 (ATP binding cassette subfamily B member 7): marker via orthology, IEA based on ABCB7 (Hsa)
- alas2 (5'-aminolevulinate synthase 2): implicated via orthology, IEA based on alas2 (Dre); IEA based on ALAS2 (Hsa)
- calr (calreticulin): implicated via orthology, IEA based on CALR (Hsa)
- lars2 (leucyl-tRNA synthetase 2): implicated via orthology, IEA based on LARS2 (Hsa)
- slc25a38 (solute carrier family 25 member 38): implicated via orthology, IEA based on HEM25 (Sce)
- trnt1 (tRNA nucleotidyl transferase, CCA-adding, 1): implicated via orthology, IEA based on CCA1 (Sce)

Further genes annotated to more specific terms (5):
- glrx5 (glutaredoxin 5)
- hscb (HscB mitochondrial iron-sulfur cluster co-chaperone)
- hspa9 (heat shock protein family A (Hsp70) member 9)
- LOC100490752 (tRNA pseudouridine synthase A)
- yars2 (tyrosyl-tRNA synthetase 2)

Disease: sideroblastic anemia
A microcytic anemia where the bone marrow produces ringed sideroblasts rather than healthy red blood cells (erythrocytes).
Identifier: DOID:8955
Synonyms: hypochromic anemia with iron loading; sideroblastic anemias
Parent terms: is a microcytic anemia; is a aplastic anemia; is a Refractory Anemia
Child terms with annotated genes: X-linked sideroblastic anemia with ataxia (1); sideroblastic anemia 1 (1); autosomal recessive pyridoxine-refractory sideroblastic anemia 2 (1); autosomal dominant sideroblastic anemia 4 (1); sideroblastic anemia 5 (1); myopathy, lactic acidosis, and sideroblastic anemia (2); sideroblastic anemia with B-cell immunodeficiency, periodic fevers, and developmental delay (1); autosomal recessive pyridoxine-refractory sideroblastic anemia 3 (1)
